Organism: Homo sapiens
Source: DSigDB
Evidence: text mining of abstracts

Genes named with it (3):
- BBS9 (Bardet-Biedl syndrome 9): PMID 21853296, 21369993, 20231328, 21124062, 23625863
- FADS2 (fatty acid desaturase 2): PMID 20187298, 20579590, 22265940, 20231328, 24435467, 23625863
- GLA (galactosidase alpha): PMID 23460824, 22815572, 20397628, 21853296, 21679695, 21369993

Compound: gamma-Linolenic acid
